# histone deacetylation (GO:0016575)

Organism: Caenorhabditis elegans
Source: WormEnrichr library GO Biological Process 2018
Set type: genes annotated to a Gene Ontology biological process

Genes (12):
hda-4, hda-2, sin-3, mrg-1, hda-10, sir-2.1, lin-40, cec-7, F10E7.11, hda-3, hda-1, T07F8.4
